positive regulation of phenotypic switching
Canis lupus familiaris, Gene Ontology annotations

Any process that activates or increases the frequency, rate or extent of phenotypic switching.

Identifier: GO:1900241
Synonyms: up regulation of phenotypic switching; up-regulation of phenotypic switching; upregulation of phenotypic switching
Parent terms: is a positive regulation of cellular process; is a regulation of phenotypic switching
Regulates: positively regulates phenotypic switching
Aspect: biological process
Evidence codes: IEA electronic annotation

Genes annotated directly (1):
- SOD2 (superoxide dismutase 2): involved in, IEA
